spinocerebellar ataxia 27A
Danio rerio, Alliance of Genome Resources disease annotations

An autosomal dominant cerebellar ataxia that is characterized by general cerebellar dysfunction manifest as gait disturbances, ataxia, tremor, dysarthria, and gaze-evoked nystagmus and has material basis in heterozygous mutation in the FGF14 gene on chromosome 13q33. Some patients have heterozygous deletions of chromosome 13q33 affecting the FGF14 and ITGBL1 genes, which may thus be considered a contiguous gene deletion syndrome.

Identifier: DOID:0050976
Synonyms: autosomal dominant cerebellar ataxia, FGF14-related; congenital nystagmus 4; congenital nystagmus 4, autosomal dominant; NYS4; SCA27A; spinocerebellar ataxia type 27
Parent terms: is a autosomal dominant cerebellar ataxia; is a congenital nystagmus
Evidence codes: IEA electronic annotation

Associated genes (1):
- fgf14 (fibroblast growth factor 14): implicated via orthology, IEA based on FGF14 (Hsa), Fgf14 (Mmu)
